Set: PMC6610624-41598 2019 45989 MOESM4 ESM.xlsx-CD4 Floralwhite-AHR AHR
Species: Homo sapiens
Database: Enrichr library Rummagene transcription factors
Study: PMC6610624
Set type: gene sets mined from supplementary tables of open-access papers
Resource: https://rummagene.com/

Genes (54):
PTGER2, FBXL8, TNIP2, SOCS2, ICA1, NPDC1, ERCC1, TFDP2, UPP1, APBA3, NLRP7, ARHGEF3, TRIOBP, SOCS1, YBX3, TYMP, ME3, PGAP1, LAMP3, LGALS9B, GPRC5B, GALNS, CGGBP1, RELB, SUSD4,
LGALS9, TULP4, ASB6, SLC25A15, MTM1, H2BC13, PSMB10, DCAF11, SELP, NLRP2, TRADD, CREM, INSL3, FCHSD2, RAB11FIP1, TLR5, H2BC5, PARP3, GPR171, GADD45B, TRANK1, PIM1, RASGRP3, PDCD10, LGALS9C,
TMX2, IGHMBP2, TUBB2A, USP11
